# MP_ABNORMAL_RESPONSE_TO_VITAMINS

Organism: Mus musculus
Source: MSigDB 2026.2.Mm, Mammalian Phenotype Ontology

altered ability or inability to respond to or metabolize a group of organic substances that are required in trace amounts for the normal metabolic homeostasis of the body

Members (5):
Kcp, Lasp1, Rarg, Tgif1, Vdr

Exact source: MP:0003639
